Organism: Homo sapiens
Source: Enrichr library PheWeb 2019
Set type: genes mapped to variants associated with a trait
Resource: http://pheweb.sph.umich.edu/

Genes (18):
ARHGAP36 CADM1 CDH8 CHCHD4 CSMD1 DEFB112 DEFB114 DEFB133 FBXO33 MYO16 OBP2B OTOP1 PDE4D SLC25A44 SMOC2 SURF6 TPRXL WDR11

Set: Disorders of phosphorus metabolism
